Organism: Homo sapiens
Source: Rat Genome Database disease ontology annotations
Evidence codes: IAGP association of genotype and phenotype

Genes annotated directly (1):
- STK4 (serine/threonine kinase 4): IAGP from OMIM; IAGP from ClinVar PMID:25741868; IAGP from ClinVar PMID:28492532

Disease: T-Cell Immunodeficiency, Recurrent Infections, and Autoimmunity with or without Cardiac Malformations
Identifier: DOID:9000240
Synonyms: COMBINED IMMUNODEFICIENCY DUE TO STK4 DEFICIENCY; IMD110; immunodeficiency-110; IMMUNODEFICIENCY 110 WITH LYMPHOPROLIFERATION; MST1 deficiency; STK4 deficiency
Parent terms: is a severe combined immunodeficiency
